Complete right bundle branch block
Homo sapiens, Human Phenotype Ontology gene annotations

A conduction block of the right branch of the bundle of His. This manifests as a prolongation of the QRS complex (greater than 0.12 s) with delayed activation of the right ventricle and terminal delay on the EKG.

Identifier: HP:0011712
Synonyms: Right bundle branch block; Right bundle-branch block
Parent terms: is a Bundle branch block

Genes with this phenotype in their diseases (58):
- PKP2 (plakophilin 2): Brugada syndrome (ORPHA:130, frequent)
- CITED2 (Cbp/p300 interacting transactivator with ED-rich tail 2): Atrial septal defect, sinus venosus type (ORPHA:99105, occasional)
- POMT2 (protein O-mannosyltransferase 2): autosomal recessive limb-girdle muscular dystrophy type 2N (OMIM:613158, 1/1); POMT2-related limb-girdle muscular dystrophy R14 (ORPHA:206559, occasional)
- PPP1CB (protein phosphatase 1 catalytic subunit beta): Noonan syndrome-like disorder with loose anagen hair 2 (OMIM:617506, 1/3)
- GPD1L (glycerol-3-phosphate dehydrogenase 1 like): Brugada syndrome (ORPHA:130, frequent); Brugada syndrome 2 (OMIM:611777)
- FLNC (filamin C): Muscle filaminopathy (ORPHA:171445, occasional)
- KCNE5 (potassium voltage-gated channel subfamily E regulatory subunit 5): Brugada syndrome (ORPHA:130, frequent)
- SCN10A (sodium voltage-gated channel alpha subunit 10): Brugada syndrome (ORPHA:130, frequent)
- MYBPC3 (myosin binding protein C3): hypertrophic cardiomyopathy 4 (OMIM:115197)
- FRG1 (FSHD region gene 1): Facioscapulohumeral dystrophy (ORPHA:269, frequent)
- TNNT2 (troponin T2, cardiac type): hypertrophic cardiomyopathy 2 (OMIM:115195, 1/6)
- AKAP9 (A-kinase anchoring protein 9): Brugada syndrome (ORPHA:130, frequent)
- KCNJ8 (potassium inwardly rectifying channel subfamily J member 8): Brugada syndrome (ORPHA:130, frequent)
- FHL1 (four and a half LIM domains 1): X-Linked Scapuloperoneal Muscular Dystrophy (OMIM:300695, 1/14)
- DUX4L1 (double homeobox 4 like 1 (pseudogene)): Facioscapulohumeral dystrophy (ORPHA:269, frequent)
- ACTC1 (actin alpha cardiac muscle 1): hypertrophic cardiomyopathy 11 (OMIM:612098, 2/9)
- DYSF (dysferlin): Dysferlin-related limb-girdle muscular dystrophy R2 (ORPHA:268, occasional)
- SCN2B (sodium voltage-gated channel beta subunit 2): Brugada syndrome (ORPHA:130, frequent)
- MYH7 (myosin heavy chain 7): Ebstein malformation of the tricuspid valve (ORPHA:1880, frequent); myopathy, myosin storage, autosomal recessive (OMIM:255160, 1/3)
- RNASEH1 (ribonuclease H1): progressive external ophthalmoplegia with mitochondrial DNA deletions, autosomal recessive 2 (OMIM:616479, 1/4)
- TLL1 (tolloid like 1): Atrial septal defect, ostium primum type (ORPHA:99106, frequent)
- GYG1 (glycogenin 1): glycogen storage disease XV (OMIM:613507, 1/1); Glycogen storage disease with severe cardiomyopathy due to glycogenin deficiency (ORPHA:263297, frequent)
- CNBP (CCHC-type zinc finger nucleic acid binding protein): myotonic dystrophy type 2 (OMIM:602668, 1/1)
- BANF1 (barrier to autointegration nuclear assembly factor 1): Nestor-Guillermo progeria syndrome (OMIM:614008, 2/2)
- KCNK3 (potassium two pore domain channel subfamily K member 3): pulmonary hypertension, primary, 4 (OMIM:615344, 2/9)
- SCN1B (sodium voltage-gated channel beta subunit 1): Brugada syndrome (ORPHA:130, frequent)
- PLEC (plectin): Plectin-related limb-girdle muscular dystrophy R17 (ORPHA:254361, very rare)
- SCN3B (sodium voltage-gated channel beta subunit 3): Brugada syndrome (ORPHA:130, frequent)
- PIGU (phosphatidylinositol glycan anchor biosynthesis class U): glycosylphosphatidylinositol biosynthesis defect 21 (OMIM:618590, 1/5)
- TNNC1 (troponin C1, slow skeletal and cardiac type): hypertrophic cardiomyopathy 13 (OMIM:613243, 1/1)
- CACNA1C (calcium voltage-gated channel subunit alpha1 C): Brugada syndrome (ORPHA:130, frequent)
- SMCHD1 (structural maintenance of chromosomes flexible hinge domain containing 1): Facioscapulohumeral dystrophy (ORPHA:269, frequent)
- JUP (junction plakoglobin): Naxos disease (OMIM:601214)
- LMOD2 (leiomodin 2): cardiomyopathy, dilated, 2G (OMIM:619897, 1/1)
- GNAI2 (G protein subunit alpha i2): ventricular tachycardia, familial (OMIM:192605)
- ATP6V1E1 (ATPase H+ transporting V1 subunit E1): autosomal recessive cutis laxa type 2C (OMIM:617402)
- MYH6 (myosin heavy chain 6): hypertrophic cardiomyopathy 14 (OMIM:613251, 1/1)
- CACNB2 (calcium voltage-gated channel auxiliary subunit beta 2): Brugada syndrome (ORPHA:130, frequent)
- TNNI3K (TNNI3 interacting kinase): cardiac conduction disease with or without dilated cardiomyopathy 1 (OMIM:616117)
- SLMAP (sarcolemma associated protein): Brugada syndrome (ORPHA:130, frequent)
- NPPA (natriuretic peptide A): Isolated atrial standstill (ORPHA:1344, frequent)
- SCNN1A (sodium channel epithelial 1 subunit alpha): Brugada syndrome (ORPHA:130, frequent)
- ABCC9 (ATP binding cassette subfamily C member 9): Brugada syndrome (ORPHA:130, frequent)
- SOX17 (SRY-box transcription factor 17): primary pulmonary hypertension 7 (OMIM:621248, 1/4)
- DUX4 (double homeobox 4): Facioscapulohumeral dystrophy (ORPHA:269, frequent)
- SCN5A (sodium voltage-gated channel alpha subunit 5): Brugada syndrome 1 (OMIM:601144); Brugada syndrome (ORPHA:130, frequent); Isolated atrial standstill (ORPHA:1344, frequent); 2 more
- RANGRF (RAN guanine nucleotide release factor): Brugada syndrome (ORPHA:130, frequent)
- DNMT3B (DNA methyltransferase 3 beta): Facioscapulohumeral dystrophy (ORPHA:269, frequent)
- DSG2 (desmoglein 2): arrhythmogenic right ventricular dysplasia 10 (OMIM:610193, 1/8)
- HCN4 (hyperpolarization activated cyclic nucleotide gated potassium channel 4): Brugada syndrome (ORPHA:130, frequent); Brugada syndrome 8 (OMIM:613123, 1/1)
- EXOSC5 (exosome component 5): cerebellar ataxia, brain abnormalities, and cardiac conduction defects (OMIM:619576, 3/3)
- LEMD2 (LEM domain nuclear envelope protein 2): Marbach-Rustad progeroid syndrome (OMIM:619322, 1/2)
- TRPM4 (transient receptor potential cation channel subfamily M member 4): progressive familial heart block type IB (OMIM:604559, 19/71); Brugada syndrome (ORPHA:130, frequent)
- KCNE3 (potassium voltage-gated channel subfamily E regulatory subunit 3): Brugada syndrome (ORPHA:130, frequent)
- SEMA3A (semaphorin 3A): Brugada syndrome (ORPHA:130, frequent)
- MT-CYB (mitochondrially encoded cytochrome b): Histiocytoid cardiomyopathy (ORPHA:137675, occasional)
- KCND3 (potassium voltage-gated channel subfamily D member 3): Brugada syndrome (ORPHA:130, frequent)
- CACNA2D1 (calcium voltage-gated channel auxiliary subunit alpha2delta 1): Brugada syndrome (ORPHA:130, frequent)
